Relations of Homo sapiens ZCCHC10 in MSigDB transcription factor motif sets, through Pathway Commons

ZCCHC10 has its expression controlled by SP1.